Organism: Homo sapiens
Source: ChEA3 tissue library, pancreas
Content: genes co-expressed with the factor in samples of this tissue

Co-expressed genes (300):
HSF2, CASP3, ZUP1, CTDSPL2, ABRAXAS2, WTAP, ZNF35, THAP9, ATG5, ZBTB24, MYNN, DCUN1D1, BLTP3B, TBK1, LANCL2, RNF138, SHLD3, CDV3, GTF2E1, POC5, ZNF845, ZNF569, MAP3K7, ZNF625-ZNF20, ZNF670,
ZBTB49, ZNF304, RBM27, ADNP2, AP4E1, NUP54, FAM76B, ASB7, QRSL1, AAGAB, UBE2G1, XPO4, FBXO30, FAM199X, SAR1A, HMG20A, MARCHF7, KLHL15, KBTBD8, ZNF57, LSM14A, MAPK6, SPAST, NUDT11, ARMC8,
POLR2M, USP12, RRN3, ETF1, ETAA1, BIRC2, ZNF267, SAMTOR, OSBPL11, WAPL, AL022067.1, RP11-611O2.3, DYNC1LI1, BZW1P2, DDX20, EIF5A2, MIOS, FAM169A, FASTKD5, CRY1, MOB1A, SCAF8, ZNF180, GTF3C4, BZW1,
MSANTD3, EAF1, KATNA1, ZKSCAN2, PPP6R3, ZNF420, SIRT1, HNRNPK, OBI1, COPS3, MTM1, PPP2CA, NANP, KRR1, THAP12, UBA2, SDE2, FBXW11, HUS1, FYTTD1, FHIP2A, HNRNPC, ARMCX5, ARMC1, POLE3,
NRAS, ZNF143, UBA3, PRMT9, TSN, LRRC8B, CTD-3138B18.4, HOMER1, VCPIP1, TRUB1, RBM3, FUBP1, TCEA1, PNO1, ZNF155, UBQLN1, TRMT6, VBP1, HSPA14, PPM1B, HSPA9, VTA1, SENP1, TFAM, RMP64,
SGTB, ZNF17, ZNF317, RARS2, GRPEL2, AP1AR, GNL3, MKRN2, TMEM170B, ZNF627, ZNF14, RP2, SMG1P2, ZNF134, KBTBD2, C10orf88, IMPA1, RNF38, DDX1, PPP1R8, VAMP3, FBXO45, SMIM13, E2F6, ZNF350,
ZNF416, ZBTB33, SP3, PAIP1, EPC2, ZBTB6, DBR1, ASNSD1, RBMXL1, ZNF639, XRCC6, ZNF418, ZFR, C18ORF21, IFT57, HAPSTR1, CLPX, OPA1, C5orf22, VCF1, SRRD, TRA2B, NXT2, SMU1, ZNF624,
OSGIN2, TRIM37, PPP4R2, NOL10, CCNJ, RPS6KB1, TRPC1, NEDD1, PRPS1, LTV1, FAM168B, ZFP69B, COPS2, CNOT9, AMD1, MSL2, ILF2, TAF5L, HBS1L, UTP15, DHX9, ZNF510, RNMT, RBM45, GDE1,
CCZ1, SS18, ARMC2, SOCS4, URI1, NAA50, DDX6, VMA21, TNPO1, ZFAND4, RAB30, DCLRE1A, ZFX, PDCD10, BRAP, LIN54, APTX, NUP153, RBM12, HS2ST1, KCMF1, PSMD12, PARP16, RINT1, ZSCAN12,
FGFR1OP2, AIMP1, CNBP, RAP2C, PDCD2, ARHGAP19, LYSMD3, TADA1, HNRNPLL, RIOK1, PTP4A2, RAB11FIP2, ZNF507, ASS1P12, PSMC1, AC125232.1, OAT, PCNP, NCBP2, RAP2A, TRIM23, SYNCRIP, R3HCC1L, FXR1, PSMD10,
CDC23, ZNF263, C3orf38, ZNF570, WDR43, ZNF613, FBXO11, THUMPD3, FBXO33, HACL1, MTX3, RP11-15H20.8, ATAD1, ZNF776, NAE1, TBCEL, MAPK8, PSMD11, AASDHPPT, PTBP2, VAMP7, YTHDC2, CEBPZ, MORF4L2, BNIP1,
NKAPD1, METAP2, QKI, NUP98, PSPC1, WDCP, ZBTB10, SLBP, SNX2, SMCR8, RSL24D1, CDK8, GZF1, ING3, IPMK, BTBD1, SIRAL1, TYW2, POLR1F, ZNF879, NMD3, ZNF30, PPP1R2, HSPA4, RCHY1

Transcription factor: ZNF256 (zinc finger protein 256)
